Set: PMC6754917-4202563.f1.docx-1-MAPK9 MAPK9
Species: Homo sapiens
Database: Enrichr library Rummagene kinases
Study: PMC6754917
Set type: gene sets mined from supplementary tables of open-access papers
Resource: https://rummagene.com/

Genes (58):
NR1I3 PARL NFKBIA MT1X NPY2R PBX1 MC5R NR0B2 PDK2 NPY4R2 NAMPT PAX4 NFKB1 NR1H4 NR3C2 OPRM1 NFKBIB MTNR1B NFATC4 NOS3 OGA ONECUT1 MMP2 PDE3B PCK1
MSTN PDGFRB MFN2 MT2A NOS1AP NR3C1 NRF1 MTTP OGT MTHFR NR4A3 MBL2 MTOR NR4A1 PANK4 MGAT4A NPY4R MMP9 MC4R NPC1L1 MC3R PCSK1 NEUROD1 NPY CAPN10
PCLO MGAM NOTCH2 NPY5R MYD88 NOS2 NEUROG3 PARP1
